GO term: transmembrane transporter binding
Species: Macaca mulatta
Database: Gene Ontology annotations
Description: Binding to a transmembrane transporter, a protein or protein complex that enables the transfer of a substance, usually a specific substance or a group of related substances, from one side of a membrane to the other.
Identifier: GO:0044325
Parent terms: is a protein binding
Aspect: molecular function
Evidence codes: IBA biological aspect of ancestor; IEA electronic annotation

Genes annotated directly (1):
- SCN3B (sodium voltage-gated channel beta subunit 3): enables, IEA; IBA

Genes annotated directly: enables, IEA (69):
STK39, TF, CHERP, CTNNB1, NEGR1, MPP2, DPP10, ACTN4, USP10, ABCC8, CDH5, KCNB1, CALM3, TSPO, OXSR1, ATP1A1, RIMS3, ID2, GSTM4, ACTN2, AKAP9, PKD1, CABP4, ACTN1, REM1,
KCNG4, WWP2, KCNIP2, LRRK2, HOMER1, ATP2A3, YES1, GPD1L, ITPR2, HTT, YWHAE, FLNA, AKAP6, TSPAN18, RIMS4, AP2M1, PKD2L1, SCN10A, LYN, DIAPH1, TRAPPC2, SRC, ABCC9, FKBP1B, FHL1,
NEDD4L, ACTN3, PKD2, PHPT1, SCN5A, KCNQ1, PACS1, NEDD4, DLG1, TMEM74, PDE4D, KCNC1, FMR1, FYN, YWHAZ, MTOR, ATP2A2, A0A5F8APL3, WNK3

Genes annotated directly: enables, IBA; IEA (16):
LRRC55 KCNE4 RANGRF RNF207 PIRT LRRC52 HERPUD1 ANK2 MRPS6 TCAF1 LRRC38 SCN4B KCNE5 CBARP CAV3 LRRC26

Genes annotated directly: enables, IBA (10):
ANK1, ANK3, CAV1, KCNAB2, KCNE3, KCNIP1, S100A10, SCN1B, TCAF2, TRAPPC1
